Organism: Homo sapiens
Source: Enrichr library BioPlex 2017
Set type: proteins that physically interact with the named protein or belong to its complex
Resource: http://bioplex.hms.harvard.edu/

Genes (10):
AAR2, CD2BP2, DDX23, EAPP, SNRNP40, SNRPE, SNRPF, SNRPG, SNRPN, TSSC4

Gene set: EFTUD2
